Noonan syndrome with multiple lentigines 3
Rattus norvegicus, Alliance of Genome Resources disease annotations

A Noonan syndrome with multiple lentigines that has material basis in heterozygous mutation in the BRAF gene on chromosome 7q34.

Identifier: DOID:0080550
Synonyms: LEOPARD syndrome 3; LPRD3
Parent terms: is a Noonan syndrome with multiple lentigines
Evidence codes: IEA electronic annotation

Associated genes (1):
- Braf (B-Raf proto-oncogene, serine/threonine kinase): implicated via orthology, IEA based on BRAF (Hsa)
